Relations of Homo sapiens MRPL3 in curated interaction databases, through Pathway Commons

MRPL3 interacts with ABT1 (BioGRID) [PMID 33961781]; ACAD9 (BioGRID) [PMID 32877691]; ALYREF (IntAct/BioGRID) [PMID 30833792]; APOBEC3D (BioGRID) [PMID 33961781]; APP (BioGRID) [PMID 21244100, 21832049]; ATAD3A (IntAct) [PMID 22453275]; ATAD3B (IntAct) [PMID 22453275]; ATP6V1G1 (BioGRID) [PMID 35271311]; AUH (BioGRID) [PMID 32877691]; AURKAIP1 (IntAct/BioGRID) [PMID 29568061, 32737313]; BLM (IntAct) [PMID 26496610]; C1QBP (BioGRID) [PMID 22904065, 32877691]; CAND1 (IntAct/BioGRID) [PMID 21145461]; CCNF (BioGRID) [PMID 36114006]; CENPA (IntAct/BioGRID) [PMID 26496610]; CHCHD1 (IntAct/BioGRID) [PMID 32737313, 32877691]; CIAO1 (IntAct/BioGRID) [PMID 24981860]; CS (BioGRID) [PMID 32877691]; CYLD (BioGRID) [PMID 27591049]; DAP3 (IntAct) [PMID 20186120, 32737313]; EMC2 (BioGRID) [PMID 27342126]; ERCC6 (BioGRID) [PMID 31722399]; EXD2 (BioGRID) [PMID 32877691]; FAHD1 (BioGRID) [PMID 33961781]; FAM120A (BioGRID) [PMID 33961781].
MRPL3 interacts with FASTKD2 (BioGRID) [PMID 32877691]; FHIP2B (IntAct) [PMID 34882091]; FOXB1 (IntAct/BioGRID) [PMID 25609649]; FOXL2 (IntAct/BioGRID) [PMID 25609649]; FOXS1 (IntAct/BioGRID) [PMID 25609649]; GADD45GIP1 (IntAct/BioGRID) [PMID 25278503, 28892042, 32737313, 33961781]; GATD3 (BioGRID) [PMID 32877691]; GFM1 (IntAct/BioGRID) [PMID 32737313, 32877691]; GRSF1 (BioGRID) [PMID 32877691]; H1-6 (IntAct/BioGRID) [PMID 24981860]; H1-7 (BioGRID) [PMID 33961781]; H2AC11 (BioGRID) [PMID 33961781]; H2AC13 (BioGRID) [PMID 33961781]; H2AC15 (BioGRID) [PMID 33961781]; H2AC16 (BioGRID) [PMID 33961781]; H2AC17 (BioGRID) [PMID 33961781]; HINT2 (BioGRID) [PMID 32877691]; HNF4A (BIND) [PMID 14988562]; HNRNPA1 (IntAct/BioGRID) [PMID 25324306, 26186194, 28514442]; HNRNPD (BioGRID) [PMID 35271311]; HNRNPU (BioGRID) [PMID 33961781]; HSCB (IntAct/BioGRID) [PMID 28380382, 33957083]; HSPD1 (IntAct/BioGRID) [PMID 29568061]; KIF20A (BioGRID) [PMID 31586073]; LARP7 (BioGRID) [PMID 29845934].
MRPL3 interacts with LIN28A (BioGRID) [PMID 33961781]; LONP1 (BioGRID) [PMID 32877691]; LRPPRC (BioGRID) [PMID 32877691]; MALSU1 (IntAct/BioGRID) [PMID 28892042, 33961781]; MCUB (BioGRID) [PMID 32877691]; MDH2 (BioGRID) [PMID 32877691]; METTL15 (BioGRID) [PMID 32877691]; METTL17 (BioGRID) [PMID 32877691]; MGST3 (IntAct) [PMID 29568061]; MIEF1 (IntAct) [PMID 28892042]; MRM1 (BioGRID) [PMID 29568061]; MRPL1 (IntAct/BioGRID) [PMID 26496610]; MRPL10 (IntAct/BioGRID) [PMID 22939629, 25278503, 28514442, 28892042, 32737313, 33961781]; MRPL11 (IntAct/BioGRID) [PMID 25278503, 28892042, 32737313, 32877691, 35831314]; MRPL12 (IntAct/BioGRID) [PMID 20186120, 22939629, 28514442, 32737313, 33961781]; MRPL13 (IntAct/BioGRID) [PMID 22939629, 25278503, 28892042, 32737313, 33961781]; MRPL14 (IntAct) [PMID 25278503, 28892042, 32737313]; MRPL15 (IntAct/BioGRID) [PMID 25278503, 26344197, 28892042, 32737313]; MRPL16 (IntAct/BioGRID) [PMID 25278503, 28892042, 32737313, 35831314]; MRPL17 (IntAct/BioGRID) [PMID 22939629, 25278503, 28892042, 32737313]; MRPL18 (IntAct/BioGRID) [PMID 24981860, 25278503, 26344197, 28892042, 33961781]; MRPL19 (IntAct/BioGRID) [PMID 22939629, 24981860, 25278503, 28892042, 32737313]; MRPL2 (IntAct/BioGRID) [PMID 25278503, 28892042, 32737313, 33961781]; MRPL20 (IntAct) [PMID 20186120, 25278503, 28892042, 32737313]; MRPL21 (IntAct) [PMID 25278503, 28892042, 32737313].
MRPL3 interacts with MRPL22 (IntAct) [PMID 25278503, 28892042]; MRPL23 (IntAct/BioGRID) [PMID 22939629, 25278503, 28892042, 32737313, 33961781]; MRPL24 (IntAct) [PMID 25278503, 28892042, 32737313]; MRPL27 (IntAct/BioGRID) [PMID 25278503, 28892042, 32737313, 33961781]; MRPL28 (IntAct/BioGRID) [PMID 25278503, 26186194, 26344197, 28514442, 28892042, 32737313 and 1 more]; MRPL30 (IntAct/BioGRID) [PMID 25278503, 28892042, 32737313, 33961781]; MRPL32 (IntAct) [PMID 25278503, 28892042, 32737313]; MRPL33 (IntAct) [PMID 25278503, 28892042, 32737313]; MRPL34 (IntAct) [PMID 25278503, 28892042, 32737313]; MRPL35 (IntAct/BioGRID) [PMID 25278503, 28514442, 28892042, 32737313]; MRPL36 (IntAct) [PMID 25278503, 28892042, 32737313]; MRPL37 (IntAct/BioGRID) [PMID 25278503, 26186194, 26344197, 28892042, 32737313, 33961781]; MRPL38 (IntAct/BioGRID) [PMID 24981860, 25278503, 26344197, 28892042, 32737313]; MRPL39 (IntAct/BioGRID) [PMID 22939629, 24981860, 25278503, 26186194, 28514442, 28892042 and 3 more]; MRPL4 (IntAct/BioGRID) [PMID 22939629, 24981860, 25278503, 26186194, 26344197, 28514442 and 3 more]; MRPL40 (IntAct) [PMID 25278503, 28892042, 32737313]; MRPL41 (IntAct/BioGRID) [PMID 22939629, 25278503, 28514442, 28892042, 32737313, 33961781]; MRPL42 (IntAct/BioGRID) [PMID 22939629, 25278503, 28514442, 28892042, 32737313, 33961781]; MRPL43 (IntAct) [PMID 25278503, 28892042, 32737313]; MRPL44 (IntAct) [PMID 25278503, 28892042, 32737313]; MRPL45 (IntAct) [PMID 25278503, 28892042, 32737313]; MRPL46 (IntAct/BioGRID) [PMID 22939629, 25278503, 28892042, 32737313, 33961781]; MRPL47 (IntAct/BioGRID) [PMID 25278503, 26186194, 28514442, 28892042, 32737313, 33961781]; MRPL48 (IntAct) [PMID 25278503, 28892042, 32737313]; MRPL49 (IntAct) [PMID 25278503, 28892042, 32737313].
MRPL3 interacts with MRPL50 (IntAct/BioGRID) [PMID 25278503, 26496610, 28514442, 28892042, 32737313, 33961781]; MRPL51 (IntAct/BioGRID) [PMID 25278503, 28892042, 32737313, 33961781]; MRPL52 (IntAct/BioGRID) [PMID 22939629, 25278503, 28892042, 33961781]; MRPL53 (IntAct/BioGRID) [PMID 25278503, 28892042, 32737313, 33961781]; MRPL54 (IntAct) [PMID 28892042, 32737313]; MRPL55 (IntAct/BioGRID) [PMID 22939629, 28892042, 32737313]; MRPL57 (IntAct) [PMID 25278503, 28892042, 32737313]; MRPL58 (IntAct/BioGRID) [PMID 20186120, 22939629, 23892058, 25278503, 28892042, 32737313 and 1 more]; MRPL9 (IntAct/BioGRID) [PMID 22939629, 25278503, 26344197, 26496610, 28892042, 32737313]; MRPS10 (IntAct) [PMID 32737313]; MRPS11 (IntAct) [PMID 32737313]; MRPS12 (IntAct/BioGRID) [PMID 32737313, 32877691]; MRPS14 (IntAct) [PMID 32737313]; MRPS15 (IntAct) [PMID 32737313]; MRPS16 (IntAct) [PMID 32737313]; MRPS17 (IntAct) [PMID 32737313]; MRPS18A (IntAct) [PMID 25278503, 28892042, 32737313]; MRPS18B (IntAct) [PMID 32737313]; MRPS18C (IntAct) [PMID 32737313]; MRPS2 (IntAct) [PMID 32737313]; MRPS21 (IntAct) [PMID 32737313]; MRPS22 (IntAct) [PMID 32737313]; MRPS23 (IntAct) [PMID 32737313]; MRPS24 (IntAct) [PMID 32737313]; MRPS25 (IntAct) [PMID 32737313].
MRPL3 interacts with MRPS26 (IntAct/BioGRID) [PMID 20604745, 32737313, 32877691]; MRPS27 (IntAct/BioGRID) [PMID 20186120, 32737313]; MRPS28 (IntAct) [PMID 32737313]; MRPS30 (IntAct/BioGRID) [PMID 25278503, 26186194, 28514442, 28892042, 32737313, 33961781]; MRPS31 (IntAct) [PMID 32737313]; MRPS33 (IntAct) [PMID 32737313]; MRPS34 (IntAct) [PMID 32737313]; MRPS35 (IntAct) [PMID 32737313]; MRPS5 (IntAct) [PMID 32737313]; MRPS6 (IntAct) [PMID 32737313]; MRPS7 (IntAct) [PMID 32737313]; MRPS9 (IntAct/BioGRID) [PMID 22939629, 32737313]; MRRF (BioGRID) [PMID 32877691]; MTERF3 (BioGRID) [PMID 32877691]; MTFMT (BioGRID) [PMID 32877691]; MTG1 (BioGRID) [PMID 32877691]; MTG2 (BioGRID) [PMID 32877691]; MTIF2 (BioGRID) [PMID 32877691]; MTIF3 (BioGRID) [PMID 32877691]; MTNAP1 (BioGRID) [PMID 32877691]; MTRES1 (BioGRID) [PMID 32877691]; MTRF1 (BioGRID) [PMID 32877691]; MTRF1L (BioGRID) [PMID 32877691]; MTRFR (BioGRID) [PMID 32877691]; MYC (BioGRID) [PMID 35013218].
MRPL3 interacts with MYCN (BioGRID) [PMID 35013218]; NAF1 (IntAct/BioGRID) [PMID 26496610]; NBR1 (BioGRID) [PMID 33545068]; NDUFAB1 (IntAct) [PMID 28892042]; NDUFS3 (BioGRID) [PMID 22939629]; NFX1 (BioGRID) [PMID 31059266]; NGRN (BioGRID) [PMID 32877691]; NOC2L (BioGRID) [PMID 24981860]; NPM1 (BioGRID) [PMID 35271311]; NTRK1 (BioGRID) [PMID 25921289]; PDK1 (IntAct/BioGRID) [PMID 29568061]; PLEKHA4 (BioGRID) [PMID 31091453]; PMPCA (BioGRID) [PMID 32877691]; PMPCB (BioGRID) [PMID 32877691]; PPAN (IntAct/BioGRID) [PMID 28514442]; PRKN (BioGRID) [PMID 35256949]; PRMT1 (BioGRID) [PMID 34728620]; PRR3 (BioGRID) [PMID 33961781]; PRRC2A (BioGRID) [PMID 29395067]; PTCD3 (IntAct) [PMID 32737313]; PTMA (BioGRID) [PMID 35271311]; PXN (IntAct/BioGRID) [PMID 31980649]; RARA (BioGRID) [PMID 35271311]; RBM47 (BioGRID) [PMID 33961781]; RBMS2 (BioGRID) [PMID 33961781].
MRPL3 interacts with RC3H1 (BioGRID) [PMID 30209976]; RECQL4 (BioGRID) [PMID 29229926]; RHOG (BioGRID) [PMID 31871319]; RIOK1 (BioGRID) [PMID 21081503]; RPL10 (BioGRID) [PMID 33961781]; RPL13 (BioGRID) [PMID 33961781]; RPL13A (BioGRID) [PMID 33961781]; RPL17 (BioGRID) [PMID 33961781]; RPL18 (IntAct/BioGRID) [PMID 28514442]; RPL19 (BioGRID) [PMID 33961781]; RPL32 (BioGRID) [PMID 33961781]; RPL35 (BioGRID) [PMID 33961781]; RPL36AL (BioGRID) [PMID 33961781]; RPL37 (BioGRID) [PMID 33961781]; RPS14 (BioGRID) [PMID 26344197]; RPS15 (BioGRID) [PMID 22939629]; RPS18 (BioGRID) [PMID 22939629]; RPS3 (BioGRID) [PMID 26344197]; RPS5 (BioGRID) [PMID 26344197]; RPS8 (IntAct/BioGRID) [PMID 26186194, 28514442, 33961781]; RPUSD4 (BioGRID) [PMID 32877691, 33961781]; SCAF11 (IntAct/BioGRID) [PMID 26496610]; SNCA (BioGRID) [PMID 36634849]; SNRNP70 (BioGRID) [PMID 29802200]; SRSF3 (BioGRID) [PMID 33961781].
MRPL3 interacts with SRSF7 (BioGRID) [PMID 33961781]; SSBP1 (BioGRID) [PMID 32877691]; TACO1 (BioGRID) [PMID 32877691]; TBRG4 (BioGRID) [PMID 32877691]; TEFM (BioGRID) [PMID 32877691]; TFAM (IntAct) [PMID 22453275]; TIMM13 (IntAct/BioGRID) [PMID 26496610]; TMEM70 (BioGRID) [PMID 32877691]; TRIM25 (BioGRID) [PMID 29117863]; TRIM67 (BioGRID) [PMID 36215168]; TRMT61B (IntAct/BioGRID) [PMID 29568061]; TRUB2 (BioGRID) [PMID 32877691]; TSFM (BioGRID) [PMID 32877691]; TUFM (BioGRID) [PMID 26344197, 32877691]; VWA8 (BioGRID) [PMID 32877691]; WIPI1 (BioGRID) [PMID 33499712]; YBX1 (IntAct/BioGRID) [PMID 22118625, 33961781, 35271311]; YBX2 (BioGRID) [PMID 33961781, 35831314]; ZC3H3 (BioGRID) [PMID 33961781]; ZC3HAV1 (BioGRID) [PMID 29395067]; ZNF346 (BioGRID) [PMID 33961781]; ZRANB1 (BioGRID) [PMID 35944360].
MRPL3 is in a complex with DAP3 (CORUM) [PMID 14681386]; GADD45GIP1 (IntAct) [PMID 14681455, 25838379, 26789594, 27023846]; KGD4 (CORUM) [PMID 14681386]; LACTB (CORUM) [PMID 14681386]; MRPL1 (IntAct/CORUM) [PMID 14681386, 14681455, 25838379, 26789594, 27023846]; MRPL10 (IntAct/CORUM) [PMID 14681386, 14681455, 25838379, 26789594, 27023846]; MRPL11 (IntAct/CORUM) [PMID 14681386, 14681455, 25838379, 26789594, 27023846]; MRPL12 (IntAct/CORUM) [PMID 14681386, 14681455, 25838379, 26789594, 27023846]; MRPL13 (IntAct/CORUM) [PMID 14681386, 14681455, 25838379, 26789594, 27023846]; MRPL14 (IntAct/CORUM) [PMID 14681386, 14681455, 25838379, 26789594, 27023846]; MRPL15 (IntAct/CORUM) [PMID 14681386, 14681455, 25838379, 26789594, 27023846]; MRPL16 (IntAct/CORUM) [PMID 14681386, 14681455, 25838379, 26789594, 27023846]; MRPL17 (IntAct/CORUM) [PMID 14681386, 14681455, 25838379, 26789594, 27023846]; MRPL18 (IntAct/CORUM) [PMID 14681386, 14681455, 25838379, 26789594, 27023846]; MRPL19 (IntAct/CORUM) [PMID 14681386, 14681455, 25838379, 26789594, 27023846]; MRPL2 (IntAct/CORUM) [PMID 14681386, 14681455, 25838379, 26789594, 27023846]; MRPL20 (IntAct/CORUM) [PMID 14681386, 14681455, 25838379, 26789594, 27023846]; MRPL21 (IntAct/CORUM) [PMID 14681386, 14681455, 25838379, 26789594, 27023846]; MRPL22 (IntAct/CORUM) [PMID 14681386, 14681455, 25838379, 26789594, 27023846]; MRPL23 (IntAct/CORUM) [PMID 14681386, 14681455, 25838379, 26789594, 27023846]; MRPL24 (IntAct/CORUM) [PMID 14681386, 14681455, 25838379, 26789594, 27023846]; MRPL27 (IntAct/CORUM) [PMID 14681386, 14681455, 25838379, 26789594, 27023846]; MRPL28 (IntAct/CORUM) [PMID 14681386, 14681455, 25838379, 26789594, 27023846]; MRPL30 (IntAct/CORUM) [PMID 14681386, 14681455, 25838379, 26789594, 27023846]; MRPL32 (IntAct/CORUM) [PMID 14681386, 14681455, 25838379, 26789594, 27023846].
MRPL3 is in a complex with MRPL33 (IntAct/CORUM) [PMID 14681386, 14681455, 25838379, 26789594, 27023846]; MRPL34 (IntAct/CORUM) [PMID 14681386, 14681455, 25838379, 26789594, 27023846]; MRPL35 (IntAct/CORUM) [PMID 14681386, 14681455, 25838379, 26789594, 27023846]; MRPL36 (IntAct/CORUM) [PMID 14681386, 14681455, 25838379, 26789594, 27023846]; MRPL37 (IntAct/CORUM) [PMID 14681386, 14681455, 25838379, 26789594, 27023846]; MRPL38 (IntAct/CORUM) [PMID 14681386, 14681455, 25838379, 26789594, 27023846]; MRPL39 (IntAct/CORUM) [PMID 14681386, 14681455, 25838379, 26789594, 27023846]; MRPL4 (IntAct/CORUM) [PMID 14681386, 14681455, 25838379, 26789594, 27023846]; MRPL40 (IntAct/CORUM) [PMID 14681386, 14681455, 25838379, 26789594, 27023846]; MRPL41 (IntAct/CORUM) [PMID 14681386, 14681455, 25838379, 26789594, 27023846]; MRPL42 (IntAct/CORUM) [PMID 14681386, 14681455, 25838379, 26789594, 27023846]; MRPL43 (IntAct/CORUM) [PMID 14681386, 14681455, 25838379, 26789594, 27023846]; MRPL44 (IntAct/CORUM) [PMID 14681386, 14681455, 25838379, 26789594, 27023846]; MRPL45 (IntAct/CORUM) [PMID 14681386, 14681455, 25838379, 26789594, 27023846]; MRPL46 (IntAct/CORUM) [PMID 14681386, 14681455, 25838379, 26789594, 27023846]; MRPL47 (IntAct/CORUM) [PMID 14681386, 14681455, 25838379, 26789594, 27023846]; MRPL48 (IntAct/CORUM) [PMID 14681386, 14681455, 25838379, 26789594, 27023846]; MRPL49 (IntAct/CORUM) [PMID 14681386, 14681455, 25838379, 26789594, 27023846]; MRPL50 (IntAct/CORUM) [PMID 14681386, 14681455, 25838379, 26789594, 27023846]; MRPL51 (IntAct/CORUM) [PMID 14681386, 14681455, 25838379, 26789594, 27023846]; MRPL52 (IntAct/CORUM) [PMID 14681386, 14681455, 25838379, 26789594, 27023846]; MRPL53 (IntAct/CORUM) [PMID 14681386, 14681455, 25838379, 26789594, 27023846]; MRPL54 (IntAct/CORUM) [PMID 14681386, 14681455, 25838379, 26789594, 27023846]; MRPL55 (IntAct/CORUM) [PMID 14681386, 14681455, 25838379, 26789594, 27023846]; MRPL57 (IntAct) [PMID 14681455, 25838379, 26789594, 27023846].
MRPL3 is in a complex with MRPL58 (IntAct) [PMID 14681455, 25838379, 26789594, 27023846]; MRPL9 (IntAct/CORUM) [PMID 14681386, 14681455, 25838379, 26789594, 27023846]; MRPS10 (CORUM) [PMID 14681386]; MRPS11 (CORUM) [PMID 14681386]; MRPS12 (CORUM) [PMID 14681386]; MRPS14 (CORUM) [PMID 14681386]; MRPS15 (CORUM) [PMID 14681386]; MRPS16 (CORUM) [PMID 14681386]; MRPS17 (CORUM) [PMID 14681386]; MRPS18A (IntAct/CORUM) [PMID 14681386, 14681455, 25838379, 26789594, 27023846]; MRPS18B (CORUM) [PMID 14681386]; MRPS18C (CORUM) [PMID 14681386]; MRPS2 (CORUM) [PMID 14681386]; MRPS21 (CORUM) [PMID 14681386]; MRPS22 (CORUM) [PMID 14681386]; MRPS23 (CORUM) [PMID 14681386]; MRPS24 (CORUM) [PMID 14681386]; MRPS25 (CORUM) [PMID 14681386]; MRPS26 (CORUM) [PMID 14681386]; MRPS27 (CORUM) [PMID 14681386]; MRPS28 (CORUM) [PMID 14681386]; MRPS30 (IntAct/CORUM) [PMID 14681386, 14681455, 25838379, 26789594, 27023846]; MRPS31 (CORUM) [PMID 14681386]; MRPS33 (CORUM) [PMID 14681386]; MRPS34 (CORUM) [PMID 14681386].
MRPL3 is in a complex with MRPS35 (CORUM) [PMID 14681386]; MRPS5 (CORUM) [PMID 14681386]; MRPS6 (CORUM) [PMID 14681386]; MRPS7 (CORUM) [PMID 14681386]; MRPS9 (CORUM) [PMID 14681386].